Organism: Saccharomyces cerevisiae S288C
Source: Gene Ontology annotations
Aspect: molecular function
Evidence codes: IEA electronic annotation

Genes annotated directly (1):
- GEF1 (Gef1p): enables, IEA

Further genes annotated to more specific terms (2):
VHC1, YCR023C

GO term: chloride transmembrane transporter activity
Enables the transfer of chloride ions from one side of a membrane to the other.
Identifier: GO:0015108
Synonyms: chloride ion transmembrane transporter activity
Parent terms: is a monoatomic anion transmembrane transporter activity
Child terms with annotated genes: chloride channel activity (2); chloride:monoatomic cation symporter activity (1)
